gestational trophoblastic neoplasm
Rattus norvegicus, Alliance of Genome Resources disease annotations

A group of diseases arising from pregnancy that are commonly associated with hyperplasia of trophoblasts (TROPHOBLAST) and markedly elevated human CHORIONIC GONADOTROPIN. They include HYDATIDIFORM MOLE, invasive mole (HYDATIDIFORM MOLE, INVASIVE), placental-site trophoblastic tumor (TROPHOBLASTIC TUMOR, PLACENTAL SITE), and CHORIOCARCINOMA. These neoplasms have varying propensities for invasion and spread.

Identifier: DOID:3590
Synonyms: gestational trophoblastic disease; gestational trophoblastic diseases; gestational trophoblastic neoplasia; gestational trophoblastic neoplasms
Parent terms: is a endometrial cancer; is a trophoblastic neoplasm
Evidence codes: IEA electronic annotation

Associated genes (10):
- Khdc3 (KH domain containing 3, subcortical maternal complex member): implicated via orthology, IEA based on KHDC3L (Hsa)
- Msh2 (mutS homolog 2): marker via orthology, IEA based on MSH2 (Hsa)
- Top6bl (TOP6B like initiator of meiotic double strand breaks): implicated via orthology, IEA based on TOP6BL (Hsa)
- Mmp2 (matrix metallopeptidase 2): marker via orthology, IEA based on MMP2 (Hsa)
- Eftud2 (elongation factor Tu GTP binding domain containing 2): marker via orthology, IEA based on EFTUD2 (Hsa)
- Mlh1 (mutL homolog 1): implicated via orthology, IEA based on MLH1 (Hsa)
- Cga (glycoprotein hormones, alpha polypeptide): marker via orthology, IEA based on CGA (Hsa)
- Nlrp2 (NLR family pyrin domain containing 2): implicated via orthology, IEA based on NLRP7 (Hsa)
- Mei1 (meiotic double-stranded break formation protein 1): implicated via orthology, IEA based on MEI1 (Hsa)
- Pdgfrb (platelet derived growth factor receptor beta): marker via orthology, IEA based on PDGFRB (Hsa)
